Regulator: TEAD1 (TEA domain transcription factor 1)
Organism: Homo sapiens
Source: RegNetwork

Targets (16):
MEF2C, YAP1, ATP6V0A2, VGLL1, TEAD1, VGLL4, PAX3, MYH7, NAIP, SRF, MSLN, VGLL2, TBP, BORCS8-MEF2B, MEF2A, MAX
